GO term: blood vessel endothelial cell proliferation involved in sprouting angiogenesis
Species: Sus scrofa
Database: Gene Ontology annotations
Description: The multiplication or reproduction of blood vessel endothelial cells, resulting in the expansion of a cell population contributing to sprouting angiogenesis.
Identifier: GO:0002043
Parent terms: is a endothelial cell proliferation; part of sprouting angiogenesis
Aspect: biological process
Evidence codes: IBA biological aspect of ancestor

Genes annotated directly (1):
- NRARP (NOTCH regulated ankyrin repeat protein): involved in, IBA
